PMC6330361-mmc3.xlsx-Th17 Vs Th0 Down At 24h-Proteins Detected As Differentially Expressed Between Th17 And Th0 And Down-Regulated In Th17 When Compared To Th0 At 24
Homo sapiens, Enrichr library Rummagene signatures

Study: PMC6330361
Set type: gene sets mined from supplementary tables of open-access papers
Resource: https://rummagene.com/

Labelled down (65):
- LAIR2 (leukocyte associated immunoglobulin like receptor 2)
- JAK1 (Janus kinase 1)
- TTR (transthyretin)
- BCL2L1 (BCL2 like 1)
- TNFSF8 (TNF superfamily member 8)
- LBH (LBH regulator of Wnt signaling pathway)
- MSL3 (MSL complex subunit 3)
- TRAT1 (T cell receptor associated transmembrane adaptor 1)
- HVCN1 (hydrogen voltage gated channel 1)
- ETS1 (ETS proto-oncogene 1, transcription factor)
- NFKBIB (NFKB inhibitor beta)
- ABRACL (ABRA C-terminal like)
- DSG1 (desmoglein 1)
- MARCKS (myristoylated alanine rich protein kinase C substrate)
- UBE2L6 (ubiquitin conjugating enzyme E2 L6)
- BTLA (B and T lymphocyte associated)
- LIMD2 (LIM domain containing 2)
- MRM3 (mitochondrial rRNA methyltransferase 3)
- CD74 (CD74 molecule)
- TBC1D4 (TBC1 domain family member 4)
- TMEM131L (transmembrane 131 like)
- IRF8 (interferon regulatory factor 8)
- ELF1 (E74 like ETS transcription factor 1)
- CALML5 (calmodulin like 5)
- SIRPG (signal regulatory protein gamma)
- CASP3 (caspase 3)
- CPM (carboxypeptidase M)
- IL16 (interleukin 16)
- SH3BGRL3 (SH3 domain binding glutamate rich protein like 3)
- PDCD4 (programmed cell death 4)
- GNG8 (G protein subunit gamma 8)
- KRT2 (keratin 2)
- UBE2F (ubiquitin conjugating enzyme E2 F (putative))
- TIAM1 (TIAM Rac1 associated GEF 1)
- TGFBR2 (transforming growth factor beta receptor 2)
- APBB1IP (amyloid beta precursor protein binding family B member 1 interacting protein)
- INPP4B (inositol polyphosphate-4-phosphatase type II B)
- STAT4 (signal transducer and activator of transcription 4)
- TIPE2 (TNF alpha induced protein 8 like 2)
- INPP4A (inositol polyphosphate-4-phosphatase type I A)
- CD200 (CD200 molecule)
- SH3BGRL (SH3 domain binding glutamate rich protein like)
- FYN (FYN proto-oncogene, Src family tyrosine kinase)
- TAGAP (T cell activation RhoGTPase activating protein)
- LAIR1 (leukocyte associated immunoglobulin like receptor 1)
- CYTIP (cytohesin 1 interacting protein)
- RILPL2 (Rab interacting lysosomal protein like 2)
- TMEM120A (transmembrane protein 120A)
- PRKD2 (protein kinase D2)
- STAP1 (signal transducing adaptor family member 1)
- IGF2BP3 (insulin like growth factor 2 mRNA binding protein 3)
- ITM2A (integral membrane protein 2A)
- SIRPB1 (signal regulatory protein beta 1)
- GPR183 (G protein-coupled receptor 183)
- PDRG1 (p53 and DNA damage regulated 1)
- ERF (ETS2 repressor factor)
- CCDC50 (coiled-coil domain containing 50)
- CTSS (cathepsin S)
- ARL2BP (ARF like GTPase 2 binding protein)
- MAPRE2 (microtubule associated protein RP/EB family member 2)
- CLEC2D (C-type lectin domain family 2 member D)
- CYTH1 (cytohesin 1)
- CD247 (CD247 molecule)
- FGD3 (FYVE, RhoGEF and PH domain containing 3)
- GAMT (guanidinoacetate N-methyltransferase)
